GO0043083 synaptic cleft
Mus musculus, miEAA, miRWalk GO mature

microRNAs (9):
- mmu-miR-223-3p
- mmu-miR-34b-5p
- mmu-miR-15a-5p
- mmu-miR-301b-3p
- mmu-let-7b-5p
- mmu-miR-24-3p
- mmu-miR-9-5p
- mmu-miR-149-5p
- mmu-miR-181a-5p
